# GO0008020 g protein coupled photoreceptor activity

Organism: Homo sapiens
Source: miEAA, miRWalk GO mature

microRNAs (14):
hsa-miR-1-3p hsa-miR-124-3p hsa-miR-128-3p hsa-miR-181c-5p hsa-miR-183-5p hsa-miR-19b-3p hsa-miR-21-5p hsa-miR-221-3p hsa-miR-30b-5p hsa-miR-30c-5p hsa-miR-320a-3p hsa-miR-744-5p hsa-miR-9-5p hsa-miR-940
